GO term: plasma membrane organization
Species: Candida parapsilosis CDC317
Database: Gene Ontology annotations
Description: A process that is carried out at the cellular level which results in the assembly, arrangement of constituent parts, or disassembly of the plasma membrane.
Identifier: GO:0007009
Synonyms: plasma membrane organisation
Parent terms: is a membrane organization; part of endomembrane system organization
Child terms with annotated genes: plasma membrane phospholipid scrambling (1); regulation of plasma membrane sterol distribution (1)
Aspect: biological process
Evidence codes: IEA electronic annotation

Genes annotated directly (3):
- CHO1 (CDP-diacylglycerol-serine O-phosphatidyltransferase): acts upstream of or within, IEA
- KIN2 (serine/threonine protein kinase): acts upstream of or within, IEA
- LAG1 (sphingosine N-acyltransferase): acts upstream of or within, IEA

Further genes annotated to more specific terms (2):
PRM1, CPAR2_100890
